TG(22:5(4Z,7Z,10Z,13Z,16Z)/20:4(5Z,8Z,11Z,14Z)/20:5(5Z,8Z,11Z,14Z,17Z))
Homo sapiens, Harmonizome dataset HMDB Metabolites of Enzymes

Link: http://www.hmdb.ca/metabolites/HMDB55065
Set type: metabolite
Association: protein-metabolite associations by manual literature curation
Measurement: association by literature curation

Genes (34):
- LIPA (lipase A, lysosomal acid type)
- LIPF (lipase F, gastric type)
- CPT1A (carnitine palmitoyltransferase 1A)
- PNLIPRP2 (pancreatic lipase related protein 2 (gene/pseudogene))
- MOGAT1 (monoacylglycerol O-acyltransferase 1)
- MTTP (microsomal triglyceride transfer protein)
- APOC3 (apolipoprotein C3)
- LIPG (lipase G, endothelial type)
- APOB (apolipoprotein B)
- SLC27A1 (solute carrier family 27 member 1)
- P4HB (prolyl 4-hydroxylase subunit beta)
- CETP (cholesteryl ester transfer protein)
- CD36 (CD36 molecule (CD36 blood group))
- PNPLA4 (patatin like domain 4, phospholipase and triacylglycerol lipase)
- MOGAT3 (monoacylglycerol O-acyltransferase 3)
- APOA5 (apolipoprotein A5)
- CPT1B (carnitine palmitoyltransferase 1B)
- DGAT1 (diacylglycerol O-acyltransferase 1)
- APOA1 (apolipoprotein A1)
- PLB1 (phospholipase B1)
- APOE (apolipoprotein E)
- PNLIPRP1 (pancreatic lipase related protein 1)
- MOGAT2 (monoacylglycerol O-acyltransferase 2)
- CPT2 (carnitine palmitoyltransferase 2)
- LIPE (lipase E, hormone sensitive type)
- APOA4 (apolipoprotein A4)
- LIPC (lipase C, hepatic type)
- CES1 (carboxylesterase 1)
- PNLIP (pancreatic lipase)
- CEL (carboxyl ester lipase)
- PNPLA3 (patatin like domain 3, 1-acylglycerol-3-phosphate O-acyltransferase)
- DGAT2 (diacylglycerol O-acyltransferase 2)
- MGLL (monoglyceride lipase)
- LPL (lipoprotein lipase)
